# Variant Creutzfeldt-Jakob disease

Organism: Homo sapiens
Source: Enrichr library Rare Diseases GeneRIF Gene Lists
Set type: genes associated with a disease
Resource: https://www.ncbi.nlm.nih.gov/gene/about-generif

Genes (64):
ABCB1 ACHE ADAM10 AIF1 APOE APP AQP1 AQP4 B2M BACE1 BAX C9orf72 CALHM1 CASP12 CD163 CD63 CD81 CD83 CHGA CHGB CRYAB CSF1R CTSD CYBB DAB1
DSP EIF2AK2 ENO1 ENO2 ETS1 F2RL1 GRM8 HECTD2 IAPP IL17A MAP2 MAPK1 MAPT MEFV MIR146A MTMR7 NEFH NEFL NES PADI2 PDIA3 PLCXD3 PRND PRNP PRNT
RARB RELN RPSA SLC1A3 SPRN STMN2 TBP TF TREM2 YWHAB YWHAE YWHAG YWHAH YWHAQ
